nuclear-transcribed mRNA poly(A) tail shortening
Candida parapsilosis CDC317, Gene Ontology annotations

Shortening of the poly(A) tail of a nuclear-transcribed mRNA from full length to an oligo(A) length.

Identifier: GO:0000289
Parent terms: is a nuclear-transcribed mRNA catabolic process; part of nuclear-transcribed mRNA catabolic process, deadenylation-dependent decay
Aspect: biological process
Evidence codes: IEA electronic annotation

Genes annotated directly (2):
- CPAR2_108740 (polyadenylate-binding protein): acts upstream of or within, IEA
- CPAR2_805580 (CCR4-NOT core subunit): acts upstream of or within, IEA
